microRNA set: MEIS3
Species: Homo sapiens
Database: miEAA, miRTarBase mature

microRNAs (2):
hsa-miR-130b-5p, hsa-miR-335-5p
